Positive Regulation of Cellular Process (GO:0048522)
Homo sapiens, Enrichr library GO Biological Process 2026

Set type: genes annotated to a Gene Ontology biological process
Resource: http://www.geneontology.org/

Genes (647):
CCN2, ITGAM, SIRT2, CNTFR, ARID2, VIPR1, IL15, DYNLL2, CNOT6, NRG1, BMP6, AR, CAPN1, SLC35F6, HES1, RNF220, IL3RA, GLP2R, FLT4, FLT1, MLST8, TBX3, PDGFA, DLX2, ABI3,
PPP1R13L, EGFR, SPAG5, IL5RA, TIPIN, FLT3LG, MAPK8, MZB1, TGFB1, SMARCD1, VEGFA, ARMC12, YAP1, FOLR2, REG1A, TPD52, HTATIP2, CGA, BCL2, LRP6, RELA, EGR2, PKHD1, EEF1E1, IL10RB,
HYAL1, CGAS, NCCRP1, CAPNS1, IRS2, CSF1R, HCFC1, ITGB2, DYNLT3, CLEC7A, SOD2, ESM1, ZNF703, CCL19, TCAF2, SMARCC2, BICRA, LGI1, C2CD5, FBXO5, CDC42, NID1, CCND2, HDAC4, MEIS3,
TJP1, TRIM32, GRK5, FGF20, PHIP, IL10RA, PLIN5, KIF20B, PDGFD, EXOSC4, TNFSF13, SIRT1, XBP1, PTK2B, CALR, MIEF1, CDK18, AREG, VIP, LEF1, NOTCH1, NTN1, IGF1, H3-3A, GID8,
DNAJB1, TGFB2, RIPK1, ZC3H12A, P4HB, HES5, INSR, LRRK2, CDK4, DYNC1I1, AIF1, ITGB1BP1, TBX1, NCBP1, SPDYA, NACC1, FGFR2, SFRP1, BRD7, TGFBR2, PHF10, IFNG, HDAC2, EDN3, CCDC25,
RPRD1B, GCNT2, CNOT7, AKR1C3, ERBB2, FOXM1, PRAME, MST1R, PIK3CA, IL6, SMARCC1, CRKL, CSNK2A3, SMARCB1, SS18, DUOX1, PITX2, STX4, ADAM17, IL23R, CDC7, FGF9, HCK, KRT6A, RARG,
PTGFR, CTNNB1, TSPYL5, IL7R, TBC1D8, CSF3R, IL12B, TCF3, FCGR2B, WNT1, TGM1, IL4, DYNAP, CRIPTO, PTK6, LILRA5, IL11, CIB1, TWIST1, DNAJA2, FGF23, F2R, TFAP2B, S100B, BMP2,
EPCAM, PRNP, EXOSC9, SERTAD1, FGF17, TSLP, COPS9, SFN, IL10, PTK2, NECAB2, LRP5, LILRA2, KIT, DNPH1, SARM1, FGF18, DSG3, EIF4G2, MTOR, ASH2L, DUSP26, OSR2, ZPR1, DPF3,
BMP5, MORC3, ARID1A, TNFRSF1B, FGF2, TNFRSF11A, SLAMF1, S100A8, AKR1C2, FGFR3, CRK, THBS1, SMAD4, ERBB4, MTCL1, CXCL10, GDNF, SCX, IL2, YPEL3, INO80, RHOD, MARK4, AZU1, IL12RB2,
SLC25A5, CCN6, PDGFRB, RARA, APP, RPS6KA1, HILPDA, RPS15A, KMT2D, PA2G4, EAPP, MAGEA4, RAB25, SRPK2, SMARCD2, DDRGK1, INS, C3, PDF, NKX2-5, NFKB1, FOSL1, FN1, CD47, IGF1R,
TIAM1, KDM4C, SMARCA2, RPS6, SHISA5, MIEF2, INSM1, EREG, PRDX3, GRN, RPL23, GHR, HMGN5, CCN5, FGF3, CSNK2A1, PKP3, DYNLT1, SRF, KCNB1, GLI1, NAP1L1, MAPKAP1, IRS1, ITGAX,
EGF, BMP4, GREM1, BCL7B, TAL1, CLCF1, HRAS, CR1, ATM, NTRK2, CFAP20, DHPS, PABIR1, C6orf89, DERL2, NEDD9, VEGFD, MYRF, DICER1, EMP2, DDX3X, SSR1, REG1B, NTRK1, IL3,
BICRAL, RPS6KA3, CSF2RA, DPF1, KITLG, CNBP, PLA2G1B, DYNC1H1, CCAR1, OSM, CCL5, CHP1, NUPR1, THPO, TENM4, PTEN, CITED2, SHC1, NOX1, EZH2, MAP3K20, HEMK2, PLA2G10, PARD3, RAD23A,
ADRA1D, RPTOR, PBRM1, BTC, GHRH, BNC1, BAMBI, HBEGF, BST1, ANK3, REST, LIF, REG3A, LAMC1, ZNF268, FGF10, CST7, MLXIPL, OSMR, CDC25B, SOX9, SLC25A33, MAPK15, APOB, CHRD,
CCPG1, TPM1, NTRK3, S100A9, TGFA, CD86, TTK, REG3G, S1PR3, KLHL22, CAVIN1, LACRT, PDZK1, RHOG, SINHCAF, SCAND3, PRTN3, ADGRG1, FUT7, SHANK2, IL13RA2, ACTB, MYC, ADAM8, PTPN6,
SERPINF2, CCL21, DBF4B, TGFB3, IL6ST, FGF4, LAMA2, C1QBP, EDN2, PAK1, NKX3-1, IL12RB1, TAF9B, AKT2, DYNLRB1, RNF187, DYNC1LI2, NANOGP8, PRC1, LGMN, PTN, EPHA4, TCIRG1, CCL14, LAMB2,
TPPP, AKT1, TNF, NEUROD4, MIF, HDGFL2, DLX1, SOX4, EPO, SHH, CEACAM6, C1QTNF8, IBSP, EDN1, DLL1, TSHR, PDCD10, WNT2, ITGAV, EPB41L4B, MEIS1, ZNF16, VHL, ADRA2A, IL11RA,
FGF8, IL7, HTR1A, EFNB2, TRPM4, SLC5A3, H3-5, HTR2B, CCN1, TP53, PTPRJ, WWTR1, DYNC1I2, POU3F2, BCL7C, PDGFB, CHRNA7, KRAS, CCN3, PRKD2, EPGN, PKP1, GAB2, PTHLH, KDR,
ERAS, CEP131, IL6R, HDGF, ZNF639, MARCHF7, IL21, POU4F2, MATK, ACTL6B, CCDC117, DUOXA2, TFE3, CSF1, S1PR2, PROX1, FGF6, SLC6A6, NUMA1, TSPAN31, ADAM10, CXCR2, MMP14, CCKBR, CDCA7L,
LPL, TNXB, VSTM2A, RTKN2, SIRPG, CACUL1, HSP90AB1, NTF3, QKI, FGF5, NPM1, FSHB, PRLR, SUPV3L1, ANKRD17, HOXC10, POFUT2, DSG2, BIRC5, CTF1, TRIM21, DPP4, HCLS1, HTN1, ARG2,
SFRP2, SMARCD3, CRLF1, MVD, FLT3, ARID1B, LEPR, CHEK1, POU3F3, HPN, SLC44A4, CEMIP, PHPT1, CLDN5, STAMBP, DDX49, MEIS2, CSPP1, FGFR4, NRAS, PDGFRA, CSRP3, TCAF1, SDCBP, CSF2RB,
KIR2DL4, BCAR3, EGR4, FGF22, MSX1, B2M, DYNLRB2, IL12A, BNIP3, BRD9, FGF16, NKX2-6, RNF10, LAMA1, PRKN, MDK, CCR7, ACSL4, CX3CL1, CUL3, MLC1, TMEM250, FGFR1, TSC22D1, FER,
CCN4, IL34, ZFHX3, LRP1, LAMB1, GSK3B, GDF9, CXCL5, SMARCA4, KIF14, CXCR3, GAREM1, BRAT1, PDGFC, SAPCD2, TGFBR1, IER5, GNAI2, FGF19, MTPN, CSF2, HLA-G, HAS2, CDKN2AIP, STX3,
NRDC, LAMC2, ACER3, PRR5, HELZ, TIMP1, PPP3CA, LIFR, RICTOR, LYN, BCL7A, CEP43, CXCL12, TEAD1, ACTL6A, TMEM102, HPSE, IL1B, GHRHR, NOP2, MAZ, CNOT6L, CSF3, DYNC1LI1, AQP11,
IKBKE, SMARCE1, FRMD5, EIF4G1, DUOX2, SAA1, CHP2, SPOCK2, EXOSC2, IL9, PRSS2, MFSD2A, PRKCA, CXCL16, CDK2, IL31RA, PSMD10, VEGFC, ECHDC3, IGF2, FASTKD4, TNFSF4, RPS4X, PGF, TNFSF18,
FGF7, SPHK1, GPER1, CLEC11A, BLOC1S2, AKAP6, FGF21, CNOT8, NAMPT, ACER2, CRLF2, UFL1, TGM2, NEUROD1, MDM2, HDAC1, DYNLL1, ISL1, FYN, TNFRSF18, NCMAP, FGF1
